GO term: 2'-deoxyadenosine deaminase activity
Species: Mus musculus
Database: Gene Ontology annotations
Description: Catalysis of the reaction: 2'-deoxyadenosine + H+ + H2O = 2'-deoxyinosine + NH4+.
Identifier: GO:0046936
Synonyms: deoxyadenosine deaminase reaction
Parent terms: is a hydrolase activity, acting on carbon-nitrogen (but not peptide) bonds, in cyclic amidines; is a deaminase activity
Aspect: molecular function
Evidence codes: IEA electronic annotation; IMP mutant phenotype; ISO sequence orthology

Genes annotated directly (1):
- Ada (adenosine deaminase): enables, IMP (part of dAMP catabolic process) PMID:10720488; IMP (part of deoxyadenosine catabolic process) PMID:10720488; IMP PMID:10720488; IEA; 1 more
